Organism: Drosophila melanogaster
Source: FlyEnrichr library Anatomy GeneRIF
Set type: genes linked to the term through PubMed papers that mention both

Genes (11):
mir-980, cnk, Arp1, Fmr1, aub, Mlh1, osk, kug, Rbfox1, eyg, ave

Gene set: unfertilized egg
